# Kelly

Organism: Homo sapiens
Source: Enrichr library DepMap WG CRISPR Screens Broad CellLines 2019
Set type: genes whose CRISPR knockout reduces the fitness of a cancer cell line
Resource: https://depmap.org/

Genes (380):
ABCG1 ACD ADAM11 ADAT3 ADNP AHCYL1 ALK AMY2A APC ARMC6 ASB6 ATP2C1 ATP5F1A ATP5MG ATP5MK ATP5PB ATP5PF ATP5PO ATP6V0D1 ATXN7L3 BAZ1B BBLN BEND3 BOLA3 BTF3
C19orf25 C1orf74 C8orf33 CAMLG CAND1 CARS2 CBLN1 CCDC137 CCDC51 CCNF CCNL2 CDCA3 CDK12 CDK4 CENPP CENPS CEP135 CEP152 CEP55 CEP68 CHLSN CHTF18 CIT CKS1B CLK2
CLPB CLPS CLUH COA3 COA5 COG5 COG6 COG7 COPS9 COQ5 COQ6 COQ7 COX18 CPAMD8 CRAMP1 CSH2 CTBP2 CTU1 DAZAP1 DCPS DDI2 DDX19B DDX28 DDX39B DERL2
DHX38 DIDO1 DLST DNAJB11 DNAJC19 DPM1 DPM3 EED EFR3B EGLN1 EGLN2 EIF3J EIPR1 ELOF1 ELP4 EMC2 EP300 EPC1 EPC2 ERC1 EXOC2 FAM219A FANCM FDFT1 FDX1
FOXRED1 FPGS FURIN FUS FZR1 GABPB1 GADD45GIP1 GANAB GATA3 GATB GATC GFPT1 GLRX3 GON4L GPI GPR107 GPR61 GTF2H2 GTF3C3 GTPBP10 GTPBP8 H2AC14 H2AC18 H2BC18 H2BC3
HAO2 HAPLN2 HEATR3 HIC2 HNRNPA0 HNRNPA1L2 HNRNPCL1 HNRNPH3 HSD11B1L HSPA8 IBA57 IER3IP1 IGF1R IGF2BP1 IL12RB2 IMMT INSM2 INTS12 IPO5 IRS2 ISCA1 ISL1 ITGA9 JTB KBTBD2
KCNA10 KHDC4 KIF22 KLF7 KMT5A KPNA6 KRT17 KRTAP10-9 LAMTOR1 LAP3 LCN10 LIG1 LIN52 LIN54 LINC02875 LPAR2 LUC7L2 LYRM2 MAB21L1 MAEA MARCHF5 MBD3 MCRS1 MDM2 MEAF6
MED24 MEIS2 METTL23 MGA MICOS13 MIMS1 MIX23 MOK MON2 MRM2 MRM3 MRPL1 MRPL22 MRPL23 MRPL24 MRPL30 MRPL37 MRPL44 MRPL51 MRPL58 MRPS18C MRPS2 MRPS28 MRPS30 MSRB1
MTERF3 MTERF4 MTG1 MTRF1L MTRFR MXRA7 MYT1 NAA30 NAGLU NDUFA13 NDUFAF7 NDUFB3 NDUFB7 NDUFB9 NDUFC2 NDUFS3 NDUFS8 NDUFV2 NFE2L1 NGLY1 NGRN NIPBL NOA1 NRBF2 NSUN4
NXT1 OBP2A OGFR OPA1 OR2A1 OR7G2 OSBP OST4 OXA1L PACS2 PAGR1 PALB2 PBX1 PBX2 PDCD6IP PDCL PDE12 PDK1 PFDN4 PGLS PGM3 PGPEP1 PHOX2A PHOX2B PITRM1
PNISR PNPLA8 POLE3 POLG PPTC7 PRKCSH PRPF39 PRSS50 PSMD9 PSMF1 PTCD1 PTMA PTP4A2 RAB18 RAC3 RAD1 RBM33 RBM4 RCOR2 REXO2 RIF1 RMI2 RMND1 RMND5A RNASEH2A
RNASEH2B RPIA RPL22L1 RPUSD3 RPUSD4 RRAGA RRAGD SAP130 SCRT1 SCYL1 SDHAF1 SET SGCE SLBP SLC25A28 SLC25A46 SLC2A1 SLC30A9 SLC35B2 SLC35C1 SLIRP SMARCA4 SMG8 SMUG1 SNRPA
SOS1 SOX10 SOX11 SP2 SPECC1L SRD5A3 SREK1 SSH2 ST20 STN1 STOML2 STRA13 STT3B SUCLG1 SUPT20H SUZ12 SYNCRIP TADA1 TADA2B TAF13 TAF6L TAPT1 TBC1D28 TBP TDP2
TEFM TEKT2 TEPSIN TFAP2B TFB1M TLCD3B TMCO6 TMED10 TMEM167A TMEM240 TMEM242 TMEM97 TMT1A TP53I3 TREML2 TRIR TRIT1 TRMT10C TRMT6 TRMT61A TRNP1 TRUB2 TULP1 TYMS UBE2J2
UBE2O UBE2Q1 UBE2Z UBE3D UCN UPF3A USE1 USH1G USP1 VCPIP1 VPS39 VPS45 VPS52 VPS54 VPS72 WBP1L WDR48 WDR83OS WDR86 XRCC1 YIPF5 YME1L1 ZFAT ZFP36L2 ZFR
ZNF133 ZNF143 ZNF335 ZNF511 ZNHIT1
